Organism: Gallus gallus
Source: Gene Ontology annotations
Aspect: biological process
Evidence codes: IEA electronic annotation

Genes annotated directly (1):
- ARX (aristaless related homeobox): involved in, IEA

GO term: intestinal type N enteroendocrine cell differentiation
The process in which relatively unspecialized cells acquire specialized structural and/or functional features of an intestinal type N enteroendocrine cell. Intestinal type N enteroendocrine cells are found in the ileum and jejunum and secrete neurotensin.
Identifier: GO:7770024
Parent terms: is a enteroendocrine cell differentiation; is a intestinal epithelial cell differentiation
